Organism: Homo sapiens
Source: ChEA3 tissue library, pancreas
Content: genes co-expressed with the factor in samples of this tissue

Co-expressed genes (300):
RP11-274B21.1, KMT2A, CHD2, KMT2C, SPEN, PRRC2C, USF3, TNRC6B, KMT2E, NPIPB4, ASH1L, ANKHD1, BTBD18, REV3L, ATXN7, SMG1P1, EP300, INO80D, SLC24A1, LCOR, MTRNR2L12, PHF21A, AAK1, BPTF, GATAD2B,
VPS13B, ZC3H6, ATXN2, LINC01347, BCLAF3, NPIPB6, LRCH3, TAC4, NCBP3, MTRNR2L1, SMG1, CHD7, AC009060.1, REL, JMJD1C, FBXL20, MTRNR2L8, SUMO2P8, TET2, MDM4, PRDM2, TRIM33, RLIMP1, RP11-201O14.1, AC069063.2,
RP11-82O19.2, PBOV1, UBN2, SETD2, RBBP6, ZNF292, BMS1P1, NPM1P30, HELZ, ATP9B, MFSD1P1, MTRNR2L10, ZNF8, RP11-697H9.5, NIPBL, ZNF462, BRD7P4, DMTF1, RP11-393I2.2, HMGB1P23, BRD10, NFAT5, PHIP, MBD5, RP11-347C12.1,
RP11-332O19.2, RP11-449H3.3, OR4A14P, KANSL1, DNHD1, GSG1, AL023875.1, ARID2, MASP2, ORC4, AC004893.10, HIVEP1, PCDHGA8, UBE2V1P1, MTND2P2, RP11-317F20.2, MTND5P26, RPS12P27, PSMD10P1, BRCC3P1, NUTM2HP, RP11-1023L17.1, DDX18P1, LRRFIP1, PHC3,
BLOC1S6, SETD5, RP11-182I10.1, RP11-792A8.1, AGO3, PSMD8P1, ZNF101P2, BAZ2B, NPAT, RP11-382A20.1, ZNF774, EEF1B2P7, MTRNR2L6, LRRC37A3, USP49, DDX18P5, AC004824.1, AC004824.2, ZC3H12B, MTND5P14, TIGIT, RICTOR, RP11-571F15.2, PFN1P2, LHFPL5,
DAO, RP11-322D14.1, MTND5P2, RP11-289A15.1, CTD-2339M3.1, RP11-927P21.12, ALMS1, OR7E162P, MPV17L, SKINT1L, RPL12P20, ETV6, MAPK6P3, PRR14L, MTND4P14, ZNF442, SPRED3, COX6CP13, TPM3P1, DNAJB7, XPNPEP3, MORC4, AC073333.1, VPS53, FAM241A,
RP11-1109M24.14, RP11-382B18.5, GPATCH2L, HNRNPMP1, OCLM, ASB15, RP11-537I16.2, AP000662.9, RPL36AP48, SMG1P4, MTRNR2L11, GAPDHP49, OLA1P1, PHACTR4, EFCAB5, NECTIN4-AS1, EBLN2, TAS2R15P, OMG, AC002984.2, ZNF827, USP42, CXCR6, HSPE1P13, GPATCH8,
PRSS48, AC090154.1, AGO2, PARGP1, SUMO2P14, RP11-1113L8.6, RP11-834C11.7, RBM25, PHF12, SYT15, ZNF382, CTD-2062A1.2, HSPD1P11, MTND1P11, ZNF782, SRSF4, RP11-359I18.1, CPLANE1, MTCYBP32, CARINH, ATP6V0E1P2, SRRM1, ZNF587B, HSPBAP1, RP11-573M3.3,
RALGAPA1P1, CTD-2560C21.1, HNRNPA1P68, RPL31P20, RP11-384L8.2, PER2, ARID4A, FKBP1AP2, NANOGP5, MTCO1P19, HSPE1P28, RP11-226E21.4, RP11-383J24.2, ATP5MFP6, ATP6V0A2, RP1L1, DNAJC19P5, AC023283.1, ZNF490, NHLRC2, YBX1P8, AC093826.1, AC012513.4, HMBOX1, CTD-2325K12.1,
UBE2Q2P1, RP11-667K14.8, YLPM1, ZNF154, ABI2, RP11-271K11.5, SMG1P3, BRD4, LRIG2, FCF1P4, MIDEAS, HNRNPRP1, CTD-2562G15.2, MTCO3P44, HMGB3P7, RPL7P49, RPL17P17, TAS2R63P, MTCO3P2, ZNF552, EMSY, RP3-453I5.2, CCDC186, RP11-44D5.1, RAB11FIP1P1,
SIMC1, MTCYBP3, RP11-30B1.1, MYO9A, AIG1P1, CEP350, RSKR, RBM26, HTR3B, NPY6RP, ANKRD17, AC131056.6, TSTD2, RP11-529H22.1, MTND6P5, TPMTP2, PPIG, RP1-128O3.5, RP11-713H12.2, RP4-744I24.4, LA16C-431H6.6, ZNF789, RP1-130L23.1, STAG3, RP11-568G11.4,
NAIP, HTN3, ZNF621, BRWD3, AC008074.1, GS1-115G20.2, KCNJ13, SOX5, RP11-384K6.6, SHPRH, CNKSR3, XRN1, ITSN2, NUP214, PPP1R13B, AC124914.3, DENND4A, IDI2, PDZK1P1, LRRC37B, FNBP4, RSF1, LHFPL7, FOXP1, RP11-548H18.2

Transcription factor: POU2F1 (POU class 2 homeobox 1)
